Organism: Homo sapiens
Source: Harmonizome dataset GWASdb SNP-Phenotype Associations
Set type: phenotype
Association: gene-phenotype associations by manual GWAS curation
Measurement: genetic association by data aggregation from genome-wide association and other genetic association studies

Genes (166):
FGFR2 CHRNA3 KITLG MSMB NDUFA10 SMAD7 CDK10 HYKK ALDH2 ADH1B ITGA6 IRF4 IKZF1 HS3ST4 ARID5B NELL1 BLTP3A HNF1B CHODL BIVM CDK1 BARD1 TERT ALCAM MAP3K7CL
NXPH1 CLIC6 FRMD4A GFPT2 SNED1 PHF21A CSMD1 CHUK LONP2 BMPER UST RSPH4A CFAP299 HS3ST3A1 MAGI2 PIGU COL25A1 PRKCQ RNF150 CNTNAP2 TCF20 ATAD3B PDLIM5 CDHR1 GLIS3
MYOM2 SYNE1 MBTPS1 FANCE CDKN2B-AS1 DDX39B CASC15 PDE3B MUC12 PCDH15 EPB41L4A KCNMB2 MUSK FRYL TYR PLEKHH1 NTN1 NPAS3 ANK3 MACROD2 JAZF1 LINC00578 OPCML LOC643542 SLC35D1
CLRN3 SPOCK3 TIMM44 HSP90AB1 ARHGEF33 SULF1 CTBP2 SRGAP3 OLFML2B SORBS2 PLXNA4 RNF44 CTNND2 PTPRD BAK1 SCARA5 SGMS1 PDGFRB ENPP6 SLC35F4 NTRK3 PREPL TARS3 NRXN3 LOC284294
FAM178B LRFN2 AK5 GABBR1 RTEL1 PADI6 APOM POLR1HASP NR5A2 CLPTM1L ACOXL PSCA EEFSEC POU2AF3 SLC22A3 SP140 EMBP1 LMTK2 FARP2 TNFRSF19 PLA2G6 LSP1 PRKD2 RHPN2 EHBP1
MECOM PHLDB1 CDH1 THADA RNF146 ITGA9 COL1A1 MAP1LC3B2 RAD51B MT1A CEBPE ZNF230 MTAP TNRC6B TGM5 CLEC16A ACTA2 ENTPD6 LINC00299 EIPR1 UCK2 CTDSPL RYR2 ABCC4 GLI3
KCNE4 PKHD1 RBMS3 HAPLN1 CPEB1 ST6GALNAC3 SDCCAG8 TSLP FBN1 GRIK1 SPATA22 IL1RAP PARD3 HCN1 CEMIP HLA-F

Gene list: abnormality of the nose
An abnormality of the nose. (Human Phenotype Ontology, HP_0000366)
Link: http://jjwanglab.org/gwasdb/gwasdb2/gwasdb2/go_trait/HP:0000366
